NONMMUG007258
Mus musculus, miEAA, NPInter precursor

microRNAs (2):
- mmu-mir-27a
- mmu-mir-27b
